Gene list: KLF5
Species: Homo sapiens
Database: Harmonizome dataset ChEA Transcription Factor Targets
Description: Kruppel-like factor 5 (intestinal). This gene encodes a member of the Kruppel-like factor subfamily of zinc finger proteins. The encoded protein is a transcriptional activator that binds directly to a specific recognition motif in the promoters of target genes. This protein acts downstream of multiple different signaling pathways and is regulated by post-translational modification. It may participate in both promoting and suppressing cell proliferation. Expression of this gene may be changed in a variety of different cancers and in cardiovascular disease. Alternative splicing results in multiple transcript variants. [provided by RefSeq, Nov 2013] (NCBI Entrez Gene Database, 688)
Link: http://www.ncbi.nlm.nih.gov/gene/688
Set type: transcription factor
Association: target gene-transcription factor associations from low-throughput or high-throughput transcription factor functional studies
Measurement: association by data aggregation

Genes (98):
AP1M1, AP5M1, ARL8B, ASCL1, ATG4C, ATG5, ATOH1, BHLHE40, BMP4, BMP7, BNIP3, CD83, CDKN1A, CNIH1, CSNK2A1, CYLD, DENND2A, DLGAP1, DMRT1, DNAJC19, DNMT3A, DPPA3, DPYSL4, DTNB, FOS,
FOXD3, FOXJ2, GATA2, GJB1, GPR101, GSC, GSX2, HOOK2, HOXB13, HOXB4, HOXB5, HOXB9, HOXC6, HOXC8, JARID2, JUNB, KANK1, KDM5B, KLF2, KLF4, KLF9, LEFTY1, LEFTY2, MFSD2A, MKRN1,
MSRA, MYCL, NANOG, NOTCH3, NRP2, NXNL2, OTX2, PAWR, PDGFRA, PGS1, PHC1, PLA2G1B, PPP1R12A, PRDM1, PXN, PYCR2, RABIF, RAD23B, RAD51C, RPN1, RPS6KA1, RRP1B, RYBP, S1PR3, SALL1,
SERPINA3, SIX1, SIX4, SLC2A3, SMARCAD1, SNAI1, SNCG, SOCS3, SOX18, SOX2, SP1, SP7, STAB2, TCEA2, TCF15, TEX14, TFAP2C, TGIF1, TPT1, TRPM3, UBE2V1, ZIC3, ZMYM3
